Organism: Candida tropicalis MYA-3404
Source: Gene Ontology annotations
Aspect: molecular function
Evidence codes: IEA electronic annotation

Genes annotated directly (1):
- CTRG_04094: enables, IEA

GO term: acireductone dioxygenase [iron(II)-requiring] activity
Catalysis of the reaction: 1,2-dihydroxy-5-(methylthio)pent-1-en-3-one + O2 = 4-methylthio-2-oxobutanoate + formate + H+.
Identifier: GO:0010309
Synonyms: 1,2-dihydroxy-3-keto-5-methylthiopentene dioxygenase activity; acireductone dioxygenase (Fe2+-requiring) activity
Parent terms: is a oxidoreductase activity, acting on single donors with incorporation of molecular oxygen, incorporation of two atoms of oxygen
